microRNA set: ANKLE2
Species: Homo sapiens
Database: miEAA, miRTarBase mature

microRNAs (2):
hsa-miR-16-5p, hsa-miR-92a-3p
